GO term: regulation of vascular endothelial growth factor receptor signaling pathway
Species: Mus musculus
Database: Gene Ontology annotations
Description: Any process that modulates the frequency, rate or extent of vascular endothelial growth factor receptor signaling pathway activity.
Identifier: GO:0030947
Synonyms: regulation of vascular endothelial growth factor receptor signalling pathway; regulation of VEGF receptor signaling pathway; regulation of VEGF receptor signalling pathway
Parent terms: is a regulation of signal transduction; is a regulation of cellular response to growth factor stimulus
Regulates: regulates vascular endothelial growth factor receptor signaling pathway
Child terms with annotated genes: negative regulation of vascular endothelial growth factor receptor signaling pathway (12); positive regulation of vascular endothelial growth factor receptor signaling pathway (14)
Aspect: biological process
Evidence codes: IBA biological aspect of ancestor; IEA electronic annotation; IGI genetic interaction; IMP mutant phenotype; ISO sequence orthology

Genes annotated directly (8):
- Myof (myoferlin): involved in, IMP PMID:17702744
- Tmem204 (transmembrane protein 204): acts upstream of or within, IGI with Flt4 (regulates vascular endothelial growth factor receptor signaling pathway) PMID:20439428; IGI with Kdr (regulates vascular endothelial growth factor receptor signaling pathway) PMID:20439428 | involved in, IBA
- Fzd4 (frizzled class receptor 4): acts upstream of or within, IMP (regulates vascular endothelial growth factor receptor signaling pathway) PMID:16093361
- Vegfd (vascular endothelial growth factor D): involved in, ISO
- Vegfc (vascular endothelial growth factor C): involved in, ISO; IEA
- Nrp1 (neuropilin 1): involved in, IBA
- Dll1 (delta like canonical Notch ligand 1): involved in, IMP PMID:19144989
- Hif1an (hypoxia-inducible factor 1, alpha subunit inhibitor): involved in, IBA

Further genes annotated to more specific terms (26):
Hif1a, Hhex, Hgs, Tek, Fgf18, Cd59a, Cnmd, Vegfb, Emilin1, Mmrn2, Fgf9, Nedd4, Dab2ip, Prkcb, Grb10, Pdcd6, Cadm4, Epn2, Fgf10, Prkd2, Robo1, Angpt1, Kdr, Mt3, Bmp4,
Ptpn1
